cel-miR-61
Caenorhabditis elegans, miRecords validated targets

Validated targets (1):
- vav-1 (Protein vav;Protein vav-1): PMID 16239437
